POU2AF1 (POU class 2 homeobox associating factor 1)
Homo sapiens, ChEA3 tissue library, circulatory

Content: genes co-expressed with the factor in samples of this tissue

Co-expressed genes (300):
ADGRF2P, BORCS8, KCNJ6, GRM2, C9orf152, KRT26, HLA-V, GABRA2, TARM1, PIPSL, ZNF585B, GABRA1, RP11-404K5.2, MROH7, IGHD, PPIAL4G, RP11-844G16.1, RBM47, TNFRSF13B, AC013439.4, WDR87, AC079248.1, CH17-224D4.1, IGHJ6, FAM9A,
GOLGA2P9, BTBD19, AC114783.1, RP11-814E24.1, RP11-321E2.2, HLA-F, RP11-361M4.1, IGKV1-33, CCER1, TRIM71, SALL4P2, NUPR1, MUC7, AC004019.10, DMRTC1B, IGKV6-21, SBK1, DMRTC1, AL121578.7, PDX1, IGKV2D-24, TOX3, DUX4L25, RP11-436M15.1, SPATA31E2P,
IGKJ5, SPRR3, OR4A6P, PPP1R26P3, IGLV6-57, PNPT1P2, CTD-3187F8.6, RP11-432M8.5, RP5-945F2.1, OR5BR1P, CT476828.20, VN1R53P, ADAP1, FGA, RP11-93H10.1, PDP2, RP11-578F21.4, GHC-1077H7.2, IGHV3-25, OR2H1, OR2W1, POU5F1P7, RP11-468N14.11, TRBV5-7, AC245015.1,
NOS2P4, CH17-212P11.5, GOLGA6L2, FAM30C, GABRA3, CYP4F9P, HAUS8P1, OR11J2P, RP1-197J16.2, RP11-529A4.16, RP13-24G8.2, SYF2P1, VN1R104P, RP1-292L20.2, SAGE2P, HMGB3P20, SEPTIN7P2, RP13-347D8.7, LINGO3, RP11-170L3.6, USP17L9P, TRAJ45, TRIM15, DUX4L19, RP11-368M16.7,
RP11-501H19.2, RP11-249L12.1, REG3A, FAM90A10, OR6N2, ATP5PBP4, CTD-2351A8.1, IGHV3-57, KRTAP5-6, MTND4LP20, PRAMEF15, PRAMEF26, RP11-363G10.3, RP13-644M16.4, UBQLN1P1, TXNL1P1, TRBV7-4, OR4K6P, OR5I1, CFAP70, PRPS1P1, MUC5B, KRTAP13-4, GPRC5A, GPC2,
HMGB1P17, RP11-529O20.2, ARRDC5, SIX6, MTND6P10, CRNN, OR6C65, PEX12P1, TNRC18P3, SRRM4, HSPE1P26, TMEM78, MTND2P11, NDP, ZNF19, AC009237.13, AC009237.5, AC130464.1, AC151960.1, IGKV3D-25, NR1H5P, OR14C36, OR2U1P, OR51H2P, PDCL2P1,
RP11-323C15.1, RP11-432M8.20, RP11-529A4.9, ANTXRLP1, OR6C66P, LARP1BP3, GOT2P1, TNR, IGKV1D-12, RP11-633G11.1, IGHJ3P, NANOGP10, DUX4L18, TRAJ12, MAGEB18, RP11-598D12.5, MS4A1, MTND1P26, IGKV1-5, HOXB13, AC144838.2, CFAP65, IGKV2-30, IGSF9, SLC12A5,
PGAM4P2, CTNNA2, IGHV3-53, CCDC182, VN1R32P, USP17L22, E2F4P1, TRGJP1, IGHV1-24, IGHV3-73, TRAV38-1, MTCYBP11, NMNAT1P3, BANK1, DCANP1, CR2, IFT81, C12orf42, PPM1E, RP11-405F3.2, CD19, IGKJ4, REG1A, RPL31P54, RP11-647P12.2,
KCNK6, SAGE4P, TRBV3-1, RP11-188P8.3, PCYT1B, ALB, MLECP1, TRBV19, RP5-1050K3.3, TMCO5B, AC009784.4, CSH1, CYP11B1, PRAMEF5, AC067945.3, BLK, FRG2IP, TTBK1, TRAJ39, KRTAP24-1, REG1B, CNNM1, OR52E7P, GAD2, TNRC18P2,
CH507-254M2.5, TRAJ19, SMG1P7, HMGN1P8, TRIM53BP, AL590235.1, REXO1L2P, RP11-702C7.2, FAM90A13, RP11-737O24.3, KIR2DL4, GOLGA2, IGHV3-15, AC073143.1, ACNATP, CTC-457E21.5, ELL2P4, GAGE12H, IGLV3-30, LLNLF-191E4.2, MTCO2P7, OR11Q1P, OR2AS2P, OR5T2, OR6D1P,
OR7E160P, RP1-253B10.2, RP11-104D21.2, RP11-291C6.1, RP11-419C19.3, RP11-432M8.16, RP11-715G15.2, RP13-34L8.8, RPL23AP54, SAA3P, SPRR1A, TRGV11, RP11-496I2.7, UBQLN4P2, CDRT15P2, PABPC1P6, IGKJ2, PRKCB, RP11-815I9.3, BNIP3P2, OR51A6P, QTRT1P1, IGHV3-32, SLC5A12, OR12D1,
CH17-60O17.7, RP11-1003J3.1, TRAJ13, FCN1, IGKV2D-28, RP11-111A24.2, ZNF965P, RP11-928F19.3, RP11-362I1.2, PRR9, CST8, RP5-1174J21.2, PLA2G2F, RP3-428A13.1, ACE3P, TRAV41, RP11-1264N5.1, POU3F4, OR4H12P, RPL9P33, KLK4, TRBJ1-3, RP11-32B5.5, AC115115.4, AC137527.2
